Organism: Mus musculus
Source: ChIP-Atlas target genes
Method: ChIP-seq peaks within 1 kb of the transcription start site, averaged over public experiments; at most 1,000 genes are listed

Genes ranked by mean peak score (1000):
Plxnd1, Ikzf3, Sspn, Ptger3, H2-T7, Nr5a1, Trank1, Cgas, Aldh1a2, 2810459M11Rik, Adra1d, Nkx2-4, Gsg1l, Foxe3, Hoxd13, Cdk5r2, Ca7, Ptf1a, 1110032F04Rik, Adrb1, Smim32, Npr1, Sowaha, Begain, Bhlhe23,
Map3k21, Gata5, Bmp6, Cyp1b1, Sidt1, Tafa2, Fam43b, Trp73, Tal1, Obscn, Plxna4, Emilin3, Gm13889, Grm4, Nwd2, Igfbp5, Cacna1c, Nfia, Trim2, Crybg1, Atoh8, Tox2, Spon1, Nbl1, Kcnk13,
Prss12, Ghsr, Shisa9, Cxcl12, Sox18, Rbfox3, Alx3, Ovol1, Npas2, Zar1, Grm6, Col19a1, Tnxb, Fgf5, Fstl4, H2-Q9, H2-Q7, Ffar4, Znrf4, Efhd1, Kcnk12, D430041D05Rik, Disc1, Tmem178, Shisa6,
Pkp1, Rasd2, Rtn4rl1, Fgf16, Sez6l, Maml3, Ihh, Gbx1, Wnt6, Hspa1b, Prok2, Lrrc38, Lingo1, Kcna1, Ltbp2, Cdh22, Tlx2, Spag6, Fibcd1, Dlk1, Sel1l3, Frzb, Gpr88, Dchs2, C1ql2,
Gm10710, Wrap73, Nfix, Fbn2, Doc2b, Tbx21, Coch, Rprml, Fhdc1, Hspa1a, Pkdcc, Foxq1, Avpr1a, Tlcd4, H2-Q10, Sgpp2, Bnc1, Tmem163, Maf, Mfsd2a, Neurod2, Sgk3, Rax, Mdga2, Kcnk9,
Syt6, Barx2, Hs3st3a1, Plxnc1, Zfp703, Slc9a2, Ptprt, Nefl, Trhde, Kcnd3, Fgf8, Wnt7a, Ngef, Glis3, Lmo2, Npr3, Slc35d3, Shisal1, Ndnf, Hspa1l, Twist2, Fgfr3, Slc24a4, Lhx2, Rassf10,
Zbtb16, Wnt5b, Alkal2, Pcdhac2, Tril, Nell1, Tdrd6, Pxdc1, Hs3st2, Aqp5, Grem1, Gpr25, Fat4, Ak5, Dlx3, Prkg2, Cxcr4, Foxi3, Efcc1, Jakmip3, Csmd1, Mafa, Ascl1, Rasgrf1, Erfl,
Gm266, Plk5, Ptpru, Irf2, Kcnj4, Fgf3, Htra1, Hoxd1, Stk39, Oxtr, C2cd4d, Nhsl2, Fgf12, Msx3, Dpf3, Caln1, Crhr1, Hs6st3, Col27a1, Esrrg, Foxl1, Oprd1, Megf11, Lingo2, St8sia6,
Slc6a20a, Hoxa13, Gad2, Pitpnm3, Neurog1, Eomes, Ptch1, Kif26b, Adra2a, Rnf150, Ntng1, Wnt2b, Dlgap2, Lrrc75b, Bean1, Ankrd63, Gsx2, Col12a1, Ankrd33b, Gpr50, Cebpa, Cabp7, Tmem132e, Ecel1, Hoxd9,
Bmp2, Grb10, Kcnk2, Nptxr, Esrrb, Sox6, T, Gnal, Nsg1, Npy, Cacnb4, Snap91, Alx4, Shisa3, Gsc, Lox, Tacstd2, Pabpc1l2b, Pcsk5, Kctd8, Rassf5, Sorcs3, Creb5, Foxp1, Pth1r,
Rarres1, Fli1, Nkx2-9, Gpr176, Nog, Ankrd34b, Fzd2, Hspa2, Cdkn2c, Prrx1, Nptx1, Man1c1, Bhlha9, Chrm3, Dnaja4, Ier5, Ajap1, Foxe1, Anks1b, Cacna1i, Pabpc1l2a, Lrrc7, Sdk2, Tmem132b, Jph1,
Egr4, Klf14, Galnt17, Grin2c, Tgfbr3, She, Tbr1, Wnt4, Kcng2, Ca10, Bhlhe22, Pde8a, Nrxn1, Adcy8, Hdgfl3, Irx6, Shisa8, Tpm1, Slc18a3, Fgf15, Prr35, Adamtsl3, Nalf1, Hoxd3, Tbc1d1,
Erbb4, Runx1t1, Flt1, Pou3f1, Pou4f3, Ildr2, Dsp, Kcnc2, Flnc, Cdx2, Hcn4, Pdzrn4, Grid1, Gsc2, Ephb1, Cbfa2t3, Syt12, Adora1, Smad6, Gnas, Wnk2, Ntn4, Ppm1l, Dach1, Foxd2,
BC034090, Nrp1, Adamts2, Reln, Grin2a, Slc35f3, Amer2, Kdr, Kl, Sox9, Atp8b1, Abtb3, Pparg, Cdh8, Sh3rf3, Eya2, Col14a1, Dmrt2, Grm7, Gcgr, Slc30a3, Ssbp2, Dchs1, H2-K1, Homer2,
Inafm2, Rgs10, Foxd1, Sgcz, Cyp24a1, Garem2, Adgra2, 3110082J24Rik, Ltk, Kcna2, Eya4, Rbm20, Astn2, Nol4, Epha5, Cpne7, Elfn2, Col26a1, Pfdn4, Tafa5, Adamts5, Paqr9, Asmt, Irf5, Alx1,
Tmem271rt, Kcng3, Lypd6b, Fgf13, Ube2ql1, Cdc50b, Zmiz1, Fezf1, Runx3, Myrip, Sstr1, Prdm6, Kctd12, Trio, Scn5a, Lrfn5, Tent5c, Ptprm, Gad1, Zfpm2, Adgrb2, Syt2, Zfhx4, Olig1, Vopp1,
Fignl2, Gabra5, Wnt3a, Kcna3, Cnr1, Ppp1r1b, Tmem74b, Gfra4, Slc44a5, Slco3a1, Tll1, Zic1, Twist1, Fgfr2, Sfrp5, Tbc1d30, Lratd2, Cacna1g, Neto1, Igf2, Rab20, Adamts1, Bmp3, Hoxa4, Rnf228,
Hes5, Pknox2, Nefm, Adra2b, Dipk1c, Abhd15, Elfn1, Col4a2, Col4a1, Crmp1, Scn4b, Efna5, Fut4, Runx2, Rhbdl3, Onecut1, Ppp1r3d, Fam217b, Htra4, Grm8, Hmx3, Satb1, Gabbr2, Sowahd, Hmga2,
Adgrl3, Foxd4, Tpbgl, Slc7a2, Kcnk6, Pak6, Kcna6, Glis1, Lrrc26, Nr2f2, Vstm2b, Col13a1, Srd5a2, Bmp1, Mroh5, Wnt11, Npbwr1, Svep1, Arg2, Fbll1, Emx2, Arhgef26, Agap2, Cited1, Kcnq4,
Kbtbd11, Sox7, Ascl2, Nell2, Vash2, Piezo2, Zeb2, Zbtb7c, Dgat2, Pde3b, Ripor2, Kirrel3, Fras1, Ntrk1, Gdf6, Zfp804a, Tmem132d, C1ql3, Dock10, Tmem200b, Grin2b, Rnf217, Galnt16, Popdc3, Sntb1,
Foxc2, Ntrk3, Tcf24, Prkch, Kif1a, Colgalt2, Smoc2, Slc4a4, Insyn1, Limch1, Cdc20b, Ralyl, Hivep2, Gjb2, Cyp26a1, Gcnt4, Igfbpl1, Pde10a, Fzd1, Pdzrn3, Stac2, Cachd1, Tfap2e, Pitx3, Slc6a4,
Fam78b, Htr5b, Slit1, Sez6, Emx1, Penk, Ntrk2, Osbpl6, Dgki, Lonrf3, Pdgfra, Nkd1, Slc1a2, Gfra2, Chst2, Hoxc8, Sobp, Sypl2, Chst8, En2, Pcgf5, H60b, Dtx4, Adra2c, Olig3,
Adam12, Gpr27, Prkce, H2-Q1, Pcdh1, Ctif, Rflnb, Phlda2, Jph3, Cacna1h, Nfatc1, Adcy5, Hes2, Cnih3, Dlx5, Tbc1d4, Samd5, Fbn1, Wnt9b, Fam78a, Rasef, Insm2, Emilin2, Kctd1, Gp1bb,
Cxcl14, Snx25, Ripply3, Fam90a1b, Dll4, Lfng, Nr2e1, Apoo, Pappa, Bcan, Zbtb42, Irx1, Flt3, Ret, Lhfpl3, Prph, Galnt3, Rbp4, Adamts8, Cdkn1c, Cd14, Ptx3, Tbx18, Insm1, Nat8l,
Kbtbd13, Foxb1, Nos2, Lrrfip1, Tfap2b, Htr1b, Sox10, Prtg, Nes, Fam20c, Kcnc4, Cryba2, Rspo2, Dmrt1, Wt1, Syndig1, Prkg1, Kcnk4, Klhl29, Rgs7bp, Scube1, Kcnf1, Dok6, C1ql1, Spata18,
Sertad4, Igsf21, Gadd45g, Rbm46, Mal, Nos1ap, Sema5b, Cacnb2, Nlgn1, Egr2, Cldn23, Chsy3, Wnt7b, Osmr, Crabp1, Vsx2, Six2, Lrrc10b, Vax1, Vwc2, Gata3, Gucy2e, Entrep2, Nxph1, Clcf1,
Fat3, Neurog2, Hoxc11, Gdnf, H2-L, H2-D1, Podxl, Vwa5b2, Arhgap9, Adgrg6, Iffo2, Cd83, Fam163a, Grp, Mcidas, Klhdc8a, Casz1, Slc22a21, Ebf4, Npnt, Pde3a, Foxf2, Gas1, Hrk, Kcnma1,
Nkx1-1, Stk32c, Fev, Mdga1, Adamts19, Lmo1, Sp8, Sema6a, Bmp7, Tmem178b, Itpripl2, Tiam2, Tmem229a, Fam131b, Ryr2, Pax6, Npas1, Serinc2, Cbln2, Ly6h, Pax1, Ppp1r9b, Oasl1, Prickle1, Pou4f2,
Sytl2, Arhgap6, Smim43, Ebf1, Slc60a1, Plcl1, Ptpn5, Robo3, Tmem200a, Clic6, Kcnq5, Hpse, Shox2, Ppp2r2c, Epb41l3, Slc6a2, Sim2, Otop1, Nr2f1, Aebp1, Oxct2b, Trib2, Clmp, Hs3st4, Lipg,
Rbm24, Negr1, Ripply2, Galr1, Csf1, Grhl2, Pax8, Slc8a3, Gab2, Htr7, Cadps2, Cacna2d3, Arpp21, Gipc3, Zfp469, Rspo1, Dll1, Ajm1, Lhx8, Unc5d, Cpeb1, Prex2, Gfra1, Bicc1, St8sia2,
Tent5a, Prdm16, Dmbx1, Lhx9, Klhl40, Dlx2, Kif26a, Slc25a21, Adm, Kcna7, Parp8, Ppp1r3g, Dpysl4, Rgs9bp, Grin3a, Drd5, Sphk1, Pax7, Rorb, Camk2b, Bdnf, Irs1, Hs3st5, Syne2, Slc24a3,
Kcnq2, Slc2a13, Wnt10b, Hopx, Mypop, Irx4, Grid2, Rgs6, Nrg3, Cdh11, Apln, Jun, Mapt, Dmrt3, Frem2, Npas3, Hs3st3b1, Nhs, Bmper, Celf4, Tlx1, Cygb, Dtna, Cdk14, Egr3,
Bmi1, Meioc, Lin7a, Hand2, Lhx6, Cdh13, Bcl2, Zfp467, Il15ra, Apba2, Chrd, Ovol2, Slc41a2, Thpo, Rtn4r, Shtn1, Gpr150, Fmnl1, Lrat, Ripk4, Fst, Rasgrf2, Tifa, Evx2, Inhbb,
Lypd1, Sstr2, Sp9, Abtb2, Epha7, Zfp385b, Prr18, Slc6a17, Myo5b, Sowahb, Atxn1, Sp6, Hes7, Rhobtb1, A930033H14Rik, Smarca2, B3gat2, Fam110c, Trabd2b, Pthlh, H2-Q8, H2-Q6, Fam181b, Col25a1, Hr,
Lratd1, Elf4, Vav3, Nptx2, Ptger4, Adamts18, Mafb, Mn1, Cux1, Hs3st6, Klrg2, Fem1al, Nefh, Ap1b1, Lef1, Corin, Dbndd2, Vgll2, Atp6v1c2, Ank1, Ocln, Metrnl, Pbx3, Thrb, Tox,
Ppp3cc, Cables1, Cdc42ep1, Fgf2, Chst1, Atp10a, Sox30, Msx2, Zhx2, Pag1, Vwa2, Slc39a8, Ltbp3, Sstr4, Hapln4, Mnx1, Trim67, Igfbp4, Rgmb, Ryr3, Ucn, Tfap2d, Slc45a3, Nrn1, Barhl2,
Des, Oaf, Gpc6, Ankrd27, Itpkb, Prob1, Pfkfb3, Hoxa11, Chrdl2, Opcml, Kcng1, Pcdh18, Nrg2, Samd14, Nt5e, 1700001O22Rik, Wnt1, Tmcc3, H2-Q2, Olig2, Acot5, Ikzf1, Unc5c, Cpm, Enpp1,
Pgr, Trpc3, Trim62, Papss2, Vldlr, Ccnd2, Slitrk3, Foxl2, Egflam, Sema3f, Slc16a12, Mecom, Dscaml1, Meox2, Chst7, Rasgef1a, Hoxb1, Col15a1, Atp1b2, Tmem150c, D930020B18Rik, Lrrk1, Retreg2, Cnppd1, Gabra2,
Slc26a4, Crhr2, Phf19, Mamld1, Mixl1, Slit3, Trim47, Pom121l2, Necab2, Hs6st2, Or2i1, Pou3f2, Hoxb2, Itpr2, Cdx4, Cbx2, 2510009E07Rik, Gnai1, Antxr2, Id4, Rap1gap2, Aldh1a3, Dio3, Clstn2, Samd4,
Lrrtm1, Zfp800, Dnajc22, Eml6, St6gal2, Adamts3, Fam107a, Baz1a, Frrs1l, Lhfp, St3gal1, Tmeff2, Plppr5, Adcy1, Hoxd11, Foxo6, Col2a1, Slc30a10, Htr1a, Fjx1, Fosl2, Wnt9a, Tmtc1, Peg12, Adcyap1r1

Factor: Cbx7 (chromobox 7)
